Organism: Mus musculus
Source: miEAA, miRPathDB WikiPathways mature

microRNAs (13):
mmu-miR-181b-1-3p, mmu-miR-27a-5p, mmu-miR-3073a-3p, mmu-miR-466b-5p, mmu-miR-466c-5p, mmu-miR-466o-5p, mmu-miR-467b-5p, mmu-miR-467e-5p, mmu-miR-467h, mmu-miR-669a-5p, mmu-miR-669f-5p, mmu-miR-669l-5p, mmu-miR-669p-5p

microRNA set: Eicosanoid metabolism via Lipo Oxygenases (LOX)
